Organism: Gallus gallus
Source: Gene Ontology annotations
Aspect: biological process
Evidence codes: IEA electronic annotation

Genes annotated directly (1):
- SLC11A2 (solute carrier family 11 member 2): involved in, IEA

GO term: nickel cation transmembrane transport
The directed movement of nickel (Ni) cations across a membrane by means of some agent such as a transporter or pore.
Identifier: GO:0035444
Synonyms: nickel cation membrane transport
Parent terms: is a nickel cation transport; is a monoatomic cation transmembrane transport
